# mechanosensory ventral triple row bristle

Organism: Drosophila melanogaster
Source: FlyBase phenotype annotations (phenotypic class, or the anatomical structure affected)

Slender, singly-innervated mechanosensory bristle of the ventral row of triple row wing sensilla (Hartenstein and Posakony, 1989).

Genes whose perturbation gives this phenotype (6):
- ab (abrupt): ab<1> PMID:7498790
- Notum (notum): Notum<3> (ectopic, somatic clone) PMID:12015973
- neur (neuralized): neur<A101> (somatic clone) PMID:11180964
- ct (cut): ct<6> PMID:8812116
- sgg (shaggy): sgg<M11> (ectopic, somatic clone) PMID:16192307
- Delta (delta): Delta<RevF10> PMID:8600026

Identifier: FBbt:00004336
Parent terms: is a wing margin mechanosensory bristle; is a ventral triple row bristle
